microRNA set: C20orf194
Species: Homo sapiens
Database: miEAA, NPInter mature

microRNAs (48):
- hsa-miR-181a-2-3p
- hsa-miR-548d-3p
- hsa-miR-1283
- hsa-miR-133a-3p
- hsa-miR-548b-3p
- hsa-miR-548v
- hsa-miR-144-3p
- hsa-miR-142-3p
- hsa-miR-367-3p
- hsa-miR-92a-1-5p
- hsa-miR-379-3p
- hsa-miR-548n
- hsa-miR-338-3p
- hsa-miR-3129-5p
- hsa-miR-935
- hsa-miR-3156-5p
- hsa-miR-106b-3p
- hsa-miR-7-1-3p
- hsa-miR-340-3p
- hsa-miR-548j-5p
- hsa-miR-3163
- hsa-miR-139-3p
- hsa-miR-4325
- hsa-miR-133b
- hsa-miR-9-3p
- hsa-miR-4282
- hsa-miR-183-3p
- hsa-miR-7-2-3p
- hsa-miR-92b-3p
- hsa-miR-330-3p
- hsa-miR-4276
- hsa-miR-2054
- hsa-miR-4328
- hsa-miR-6835-3p
- hsa-miR-520d-3p
- hsa-miR-489-3p
- hsa-miR-548x-3p
- hsa-miR-199b-3p
- hsa-miR-32-3p
- hsa-miR-199a-3p
- hsa-miR-582-3p
- hsa-miR-363-3p
- hsa-miR-610
- hsa-miR-524-3p
- hsa-miR-548c-3p
- hsa-miR-25-3p
- hsa-miR-548t-5p
- hsa-miR-101-3p
